microRNA set: Lymphoma, Large B-Cell
Species: Homo sapiens
Database: miEAA, HMDD precursor

microRNAs (10):
hsa-mir-214 hsa-mir-31 hsa-mir-135b hsa-mir-144 hsa-mir-155 hsa-mir-181a-2 hsa-mir-146a hsa-mir-708 hsa-mir-21 hsa-mir-129-2
